Organism: Mus musculus
Source: DoRothEA, low-confidence levels D and E
Confidence scale: A (highest, curated) to E (lowest, predicted from motifs or co-expression)

Confidence E, positive mode of regulation (413):
1110004F10Rik, 1110065P20Rik, 1700001O22Rik, Abca7, Acad10, Acad12, Acad8, Acsf3, Adgrg7, Ahcyl2, Aim2, Ak6, Akr1b1, Aldh1a2, Aldh1a3, Allc, Ambra1, Ankrd33, Apba2, Apip, Arfgef3, Arhgef18, Arid4b, Arl16, Arl4a,
Asb12, Ascc1, Atp6v0a4, Atp9b, BC031181, BC035947, Bcap29, Bcas3, Bloc1s5, Bltp1, Brd3, Brinp2, C1ql1, Ca14, Calcoco1, Calcrl, Calm1, Catip, Ccdc180, Ccdc80, Ccnd1, Ccpg1, Cct8, Cdhr1, Cdk14,
Cdsn, Cep350, Cfap65, Chd1, Chrd, Chrm5, Cldn2, Clstn3, Cma1, Cnga3, Cngb3, Col28a1, Colq, Cpeb4, Cracdl, Crisp2, Csn1s1, Ctrl, Cyb5a, Cyb5b, Cyp3a11, Cyp3a13, Cyp3a16, Cyp3a25, Cyp3a41a,
Cyp3a41b, Cyp3a44, Cyp3a57, Cyp3a59, Cyp4f14, Cyp4f15, Cyp4f40, Daam2, Dand5, Dbh, Dcp1a, Ddx11, Dele1, Depdc1b, Dexi, Dmrta2, Dnttip2, Dpp10, Dpp6, Dpp8, Dsg1a, Dsg1b, Dsg1c, Ell2, Elmo1,
Elmod1, Elp1, Enam, Epdr1, Fam174c, Fbxl7, Fbxo24, Fbxo9, Fcrl1, Foxp2, Foxred2, Frg2f1, Frmd4a, Frmpd3, Fxyd2, Fxyd6, Gab1, Gabra4, Gabrg1, Gabrr2, Gas7, Gda, Gip, Gjd4, Gng8,
Gon4l, Gpbp1, Gpr180, Gprc5c, Gramd2b, Grap2, Grk6, Gstk1, H2bc14, H3c15, H3c8, Habp4, Hcrt, Heg1, Hepacam, Heph, Hgs, Hmmr, Hoxd4, Hspa9, Htra4, Iars2, Ift172, Ilf3, Katnal2,
Kcna1, Kcnj13, Kcnt2, Kctd6, Kif5b, Kl, Kmt5c, Krt2, Krt25, Krt80, L3mbtl4, Lancl2, Larp1, Lca5l, Ldah, Limk2, Lix1, Lmbrd2, Lmo2, Lonrf1, Lrch3, Lrch4, Lrrc23, Lrrc4b, Ltbp1,
Lxn, Magee1, Magt1, Map1s, Map3k8, Mapk10, Mapk8, Mbd4, Med12l, Med23, Med8, Meox1, Mepe, Mest, Mfap3l, Mfsd11, Mid2, Mideas, Miga2, Mllt6, Mms19, Mpped2, Mrpl51, Mrrf, Msantd4,
Msh6, Msi2, Mthfd2l, Muc15, Mybpc1, Myh3, Myo3b, Myom3, Nagpa, Napg, Nav1, Ncapd2, Ndnf, Nfatc4, Nfxl1, Nid2, Nkain4, Nmrk1, Noazfp, Nr1i3, Nrk, Ntpcr, Nudt7, Or13a1, Or13c3,
Or2h1, Or2h1b, Or2h2b, Or2h2c, Or2j3, Or7a36, Or7a38, Or7a40, Or7a42, Or9q2, Oscp1, Ostf1, Otor, Pbx3, Pcbp2, Pcdha5, Pcid2, Pcnx4, Pcx, Pde4c, Pdpk1, Pepd, Phip, Pias4, Pik3c2a,
Pin4, Pitx1, Piwil2, Pkhd1, Pkm, Plekha5, Pnpo, Podnl1, Prdm10, Prpf4b, Prss1, Prss2, Prss3, Prss56, Psat1, Psmb1, Psme3, Psors1c2, Ptdss1, Ptpn12, Rab3gap1, Ranbp9, Rbfox3, Rcor1, Reg3a,
Reg3b, Reg3d, Reg3g, Rex1bd, Rgmb, Rgs3, Rgs8, Rho, Rictor, Rnase9, Rnf133, Rps27a, Rsad2, Rwdd2a, Rxylt1, Sall4, Samhd1, Samsn1, Satb2, Sc5d, Scimp, Sclt1, Scn4b, Scn8a, Sco1,
Sec14l1, Sec23ip, Sec24d, Sel1l, Selenoo, Sema6a, Shroom2, Slc17a1, Slc18a1, Slc24a5, Slc25a19, Slc25a44, Slc34a1, Slc35f4, Slc38a1, Slc46a3, Slc7a13, Slc7a8, Slc8b1, Slco1b2, Slu7, Smtnl2, Snd1, Sox3, Sox6,
Sptlc2, Srgap2, Sri, Ssxa1, Ssxb1, Ssxb10, Ssxb13, Ssxb2, Ssxb3, Ssxb5, Ssxb6, Ssxb8, Ssxb9, Stambp, Stat1, Stil, Stk10, Stk32c, Stk35, Ston2, Syne1, Syt1, Syt14, Szt2, Taar2,
Taf9, Tal1, Tas2r138, Tbc1d10a, Tbc1d4, Tbp, Tcf4, Tesk2, Tex101, Tex12, Thsd7a, Thyn1, Tigd2, Tlcd4, Tmem126a, Tmem256, Tmem45b, Tmem69, Tmprss15, Tnrc6c, Tpd52, Traf2, Traf3ip2, Try10, Try4,
Try5, Ttll12, Ttll2, Txnrd1, Tyr, Ubr3, Uhmk1, Unc13b, Upf1, Usp1, Usp9y, Uty, Vcam1, Vdac2, Veph1, Vgll4, Vma22, Vps39, Vps54, Vps8, Vsig8, Vwa3a, Vwc2, Wdr35, Wipf2,
Yif1b, Zfhx3, Zfp382, Zfp64, Zfp644, Zfp78, Zfp853, Zg16, Zmpste24, Zmynd11, Zranb1, Zscan26, Zwint

Transcription factor: Lbx2 (ladybird homeobox 2)
